Disease: anti-basement membrane glomerulonephritis
Species: Caenorhabditis elegans
Database: Alliance of Genome Resources disease annotations
Description: A Goodpasture syndrome that is characterized by damage to only kidney capillaries.
Identifier: DOID:4780
Synonyms: anti-GBM glomerulonephritis; anti-GBM nephritis; anti-glomerular basement membrane glomerulonephritis
Parent terms: is a glomerulonephritis; is a Goodpasture syndrome
Evidence codes: IEA electronic annotation

Associated genes (21):
- ced-9 (Apoptosis regulator ced-9): marker via orthology, IEA based on Bcl2 (Rno)
- F59F5.3 (Protein kinase domain-containing protein): implicated via orthology, IEA based on Csf1r (Rno)
- jnk-1 (Stress-activated protein kinase jnk-1): marker via orthology, IEA based on Mapk8 (Rno)
- K09B11.5 (Tyrosine-protein kinase): implicated via orthology, IEA based on Syk (Rno)
- kin-21 (Tyrosine-protein kinase): implicated via orthology, IEA based on Syk (Rno)
- kin-32 (Inactive tyrosine-protein kinase kin-32): marker via orthology, IEA based on Ptk2b (Rno)
- mif-1 (L-dopachrome isomerase): implicated via orthology, IEA based on Mif (Rno)
- pat-2 (Integrin alpha pat-2): implicated via orthology, IEA based on Itga4 (Rno)
- pmk-1 (Mitogen-activated protein kinase pmk-1): marker via orthology, IEA based on Mapk14 (Rno)
- pmk-2 (Mitogen-activated protein kinase pmk-2;mitogen-activated protein kinase): marker via orthology, IEA based on Mapk14 (Rno)
- slt-1 (Slit homolog 1 protein): marker via orthology, IEA based on Slit2 (Rno)
- srp-2 (Serpin domain-containing protein): marker via orthology, IEA based on Agt (Rno)
- srp-6 (Serpin domain-containing protein): marker via orthology, IEA based on Agt (Rno)
- srp-7 (Serpin domain-containing protein): marker via orthology, IEA based on Agt (Rno)
- srp-8 (Serpin domain-containing protein): marker via orthology, IEA based on Agt (Rno)
- T25B9.5 (Tyrosine-protein kinase): implicated via orthology, IEA based on Syk (Rno)
- Y34B4A.4 (Rap guanine nucleotide exchange factor 1;Ras-GEF domain-containing protein): marker via orthology, IEA based on Rapgef1 (Rno)
- Y52D5A.2 (Tyrosine-protein kinase): implicated via orthology, IEA based on Syk (Rno)
- Y69E1A.3 (Tyrosine-protein kinase): implicated via orthology, IEA based on Syk (Rno)
- zmp-5 (Peptidase metallopeptidase domain-containing protein): marker via orthology, IEA based on Mmp12 (Rno), Mmp14 (Rno)
- zmp-6 (Peptidase metallopeptidase domain-containing protein): marker via orthology, IEA based on Mmp12 (Rno)
